Organism: Rattus norvegicus
Source: Gene Ontology annotations
Aspect: cellular component
Evidence codes: IEA electronic annotation

Genes annotated directly (1):
- Col22a1 (collagen type XXII alpha 1 chain): part of, IEA

Further genes annotated to more specific terms (7):
Col14a1 Col9a2 Col20a1 Col9a3 Col16a1 Col12a1 Col9a1

GO term: FACIT collagen trimer
A collagen trimer that associates with collagen fibrils and consists of collagen monomers that contain two or more relatively short triple-helical domains connected by non-triple-helical sequences.
Identifier: GO:0005593
Parent terms: is a collagen trimer; is a extracellular protein-containing complex; part of FACIT collagen complex
Child terms with annotated genes: collagen type IX trimer (3); collagen type XII trimer (1); collagen type XIV trimer (1); collagen type XVI trimer (1); collagen type XX trimer (1)
